Organism: Homo sapiens
Source: DisGeNET, all sources
Class: Disease or Syndrome

Score 0.3 or more (11):
- PEX1 (peroxisomal biogenesis factor 1)
- PEX6 (peroxisomal biogenesis factor 6)
- PEX3 (peroxisomal biogenesis factor 3)
- PEX10 (peroxisomal biogenesis factor 10)
- PEX12 (peroxisomal biogenesis factor 12)
- PEX14 (peroxisomal biogenesis factor 14)
- PEX19 (peroxisomal biogenesis factor 19)
- PEX2 (peroxisomal biogenesis factor 2)
- PEX5 (peroxisomal biogenesis factor 5)
- PEX16 (peroxisomal biogenesis factor 16)
- PEX26 (peroxisomal biogenesis factor 26)

Disease: PEROXISOME BIOGENESIS DISORDER 1A (ZELLWEGER)
UMLS: C4721541
